Organism: Homo sapiens
Source: Enrichr library DepMap CRISPR GeneDependency CellLines 2023
Set type: genes whose CRISPR knockout reduces the fitness of a cancer cell line
Resource: https://depmap.org/

Genes (232):
TWF2, FOSL2, SLC2A1, LCE3A, MAP7, IPPK, ANKRD35, VCL, AVPR1A, SLC38A2, CIZ1, AHCYL1, EIF4EBP2, BAP1, SEPHS2, KLHL11, ATP5MC1, SLAMF9, SNAP29, PAQR6, HES3, DPY30, GET1, VTI1B, NME2,
OR4N2, H4C7, PIK3R4, SRSF9, EPOP, KIAA1143, MYCBPAP, BNIP3, COX6B1, FAAP20, NAMPT, EFR3A, FOXO3, PNCK, WDR73, ENDOG, VOPP1, ZACN, ZNF217, TADA2A, INTS10, ZFX, CITED4, UBR5, CRYGD,
ARID2, EML6, NFATC2IP, PHF12, TIPARP, ZNF143, SLC3A2, SOX2, UBE4B, PBX2, YWHAG, PLEKHJ1, AQP7, GSDMB, EMC1, LGALS7B, EIF5B, SEC62, DOCK7, EIF3L, ETFB, ESYT1, KRT31, GLI1, BLTP2,
ZNF428, ASCL5, CLK2, IL22RA1, LGALS9B, F3, GABRA5, REEP1, NDE1, RELA, HOXA9, UBE2S, KRTAP4-3, MZT2A, PPCS, ARPP19, HOXB3, CA5A, HSPB9, UXS1, ENKD1, ACHE, CSH2, DNAJA1, MARK2,
RNF40, GCN1, SLC7A1, TLCD1, STIP1, ZFP36L2, IMPDH2, MAP1LC3B, SLC6A15, PCED1B, C1orf122, HTR1B, RSPH9, MED10, ARPC2, C16orf90, TFAP2C, LAMTOR4, CYFIP1, BRMS1, DDX19A, ARID1B, CIAO2A, PRKACA, MMP28,
RNF135, DGCR6, DLX5, FOXO3B, TMSB10, AGAP2, MKRN1, SPATA13, ABHD11, SIGLEC11, RDM1, MEX3A, ZBTB12, ZMYND8, XPR1, KRABD5, ADSS2, HNF1B, SCYL1, OSBPL1A, RPP25L, ZFC3H1, BRAP, SLC41A3, E2F3,
SPAG5, ZNF593, CPAMD8, PPARA, ACD, CSAD, RHOA, TCERG1, HOXA13, PTK2, KRAS, EMC4, BAZ1B, CAD, H3C11, FANCF, PBRM1, XAGE3, SNRPN, CHTF18, FPGS, AQP10, FARS2, TCF7L1, SH3BP5L,
NISCH, ITM2B, LACTB, RASEF, HCFC1R1, RBM10, NCOA4, TOR2A, C1orf226, ZZZ3, MED15, ISYNA1, SUGP2, KLF5, ARHGEF7, KLF16, FFAR2, GART, UAP1, CCNP, DPH6, SPTSSA, TWF1, SLC7A5, PHKB,
NUP58, RAB7A, RNF168, MCIDAS, PGBDF, RRP36, PCIF1, H2AC25, LMBR1L, PCNX3, EEFSEC, ARHGEF11, GAL3ST4, MED19, YPEL1, CKS2, GSTM4, MCCD1, SAP130, UMPS, OR6C6, ENSA, CFDP1, TMEM80, NDUFB6,
CD276, YEATS2, BOLA3, RASA4, PNMT, TRIM9, PAX8

Gene set: EFE-184
